Organism: Homo sapiens
Source: GenCC gene-disease validity submissions

Genes (1):
- NDP (norrin cystine knot growth factor NDP): definitive (x-linked, Ambry Genetics); definitive (x-linked, ClinGen) PMID:1303264 PMID:1307245; strong (x-linked, Labcorp Genetics (formerly Invitae)) PMID:8789439 PMID:12040033; supportive (x-linked, Orphanet) PMID:9228243 PMID:20301506; 2 more

Disease: Norrie disease
Identifier: MONDO:0010691
